urinary
Homo sapiens, Harmonizome dataset GeneRIF Biological Term Annotations

Set type: biological term
Association: gene-biological term associations from literature-supported statements describing functions of genes
Measurement: association by literature curation

Genes (472):
EPO IL1A CLDN14 ANXA3 MBL2 TRPA1 ZEB1 HNF1B HAVCR1 TNF FHIT BMP6 ERBB2 S100B LOXL1 SENP1 RNASE6 PIK3CG TLR5 SYK MMP3 MIR205 GSTP1 SLC12A3 ANXA1
PIEZO1 VIP ABCC2 BCL2 SDC1 NQO1 FABP1 KRT20 SLC12A1 IL4R PRSS1 SLC13A2 CDKN1B EPHA2 CLDN4 FABP3 SLC6A4 CCN2 INS HLA-DRB1 CLU CLDN3 GSTM1 NUMA1 SLC14A1
CFD SLC5A2 KMT2C FGA NOS2 IGFBP3 VNN1 PPARA C4BPA CRP CSE1L SLC7A5 NEWENTRY PRKCB GADD45G ALDH2 EFNA1 ICAM1 MSH2 STAT6 RNASE7 RELA OGA TNNI1 SPINT2
CXCL9 AZGP1 SLPI DAB2IP PIBF1 CYP3A5 GNLY LGALS3 CAGE1 DLGAP5 FGF2 MDM2 REN CD44 SERPINB3 VDAC1 CFH AGT TERT MMP7 ITIH3 REG3A OSM OGT SYNPO
MIR21 CYP1A1 PODXL NPY LDHB MIF PSEN2 TGFBR2 IL10 ADRB2 WFDC2 TLR1 CAPN2 RAC1 TLR4 FGFR3 TRPC6 MMP1 NPPB GBE1 CASR KLK11 GSTT1 FGF21 CYP2C9
DSG3 TARBP2 CAMP AGER SCNN1G CST3 CDH1 NAGLU GNMT MSH3 NGF PPP1CA VMA21 CXCL10 HMOX1 IL1B GRB2 UGT1A TNFRSF1A GOSR1 CAST CDKN2A CYP19A1 GRK4 SPINK1
CALCA NFE2L2 AGTR1 PCA3 GFRA1 FN1 VASH1 HEXA APC KRAS PTGDS MIR221 SOX17 IL6R MIR216A FSCN1 TNFSF12 CYP1A2 SPP1 CA9 ABCC4 CYP2D6 PTGFR CHEK2 ALOX12
ADAM12 ESR2 CD14 PLAU TGFBI DNM2 KCNMA1 PRF1 NRG4 TXN MMP2 ESR1 IGFBP5 DCN MUC1 ARID1A SERPINA5 GGCX LIPG TFR2 IL1RN TF CCN3 KLK1 CUBN
COL3A1 CALR AGR2 ZEB2 ALDH1A1 MIR155 TFF3 UGT1A6 SERPINA1 TIMP2 IDH1 CASP5 RARB EML4 DBI COL1A1 PROCR HEXB RETN TIMP1 KRT19 FRAS1 NTN1 MMP9 RAD51
IGF2 ANPEP SMAD1 MET S100A9 MIR126 ITGA3 CD2AP TLR2 CYP2A6 HMGCR CCND1 C3AR1 C3 ADM EGF NES NAT1 ABCB1 BRAF MSH6 CAV1 ERCC2 B2M APRT
KCNE4 GSTA1 APOA1 HAMP VEGFA TRPV1 CXCL1 CP GRPR PDGFRA TP53 SERPINE1 TNC WT1 AGTR2 UGT2B17 IL18 AQP9 PPL EMP2 AKT1 RASSF1 NTNG1 CYSLTR2 LBP
SH3GLB1 HTR2A PLG L2HGDH CHD1L MMP14 CCL2 ACE2 SLC8A1 ANXA2 CYP2C8 PARVB FAS PMF1 ROBO2 UPK1B EN2 C5AR1 KL KLK10 GNB3 MIR494 BCL2L1 MTOR MGMT
TFRC CD99 CD320 CXCL8 MIR146A MIR222 BAX HSPG2 PPARD PRSS8 KRT14 DPP4 ALDH6A1 LCN2 ARG1 TP63 ACVR1 AVP MAPK3 PGC SFN HIF1A CORIN CLDN1 KLK5
SOX2 RNASE2 AR TFF1 NAT2 CX3CL1 APOB MCM5 TALDO1 TGFB1 CYP17A1 PDE5A BMP2 SNCA KRT7 SERPINB5 IL6 GRN SLC6A19 HP PTGS2 ALB SCGB1A1 EDN1 A4GALT
SLC1A1 CYP1B1 VCAM1 ALAD AMACR XPC FREM2 LRP2 CYBA CXCL16 MUC5AC GGH AURKA NOS3 SRD5A2 CEACAM1 VDR RSF1 CDKN2B CGA ACE HMGB1 HEXD ADIPOQ MTHFR
DSG2 SCNN1A AMBP IGF1 CD24 CCL18 COL2A1 A2M SNAI1 ELANE CYP11B1 ALK CALCR RET CR1 H19 SHPK MIR210 AGXT2 GATA3 CX3CR1 ETS1 ACTN4 SFTPD NPHS2
HSPB1 PEBP1 SULT1A1 ITGB1 DDC EGFR ENPP2 KLK3 F2 CYP4F2 ACTA1 HSPA4 ADRB1 FGF23 ADRB3 UPK1A FASLG ORM1 UMOD EYA1 PDE9A AVPR2 APOE MKI67 OCLN
GBA1 XIST CYP11B2 TFF2 IGFBP7 KRT18 ADRA1D TRPV5 PNN NPHP3 SGK1 UPK3A AHR SLC22A8 AS3MT PAK1 DEFB1 LRG1 AQP2 PRKCA CLDN7 LEP MS4A1 EZH2 WWOX
GC CASP3 PAX8 VIPR1 KLK6 C5 CCL5 PAX2 DSTYK PRSS2 IFNGR1 KIT GSTO1 CD80 IGF2R CGB3 HRAS MIR192 MIR29A CTLA4 MAPK1 PSCA
